# Stem cell, Breast

Organism: Homo sapiens
Source: CellMarker 2.0
Tissue: Breast
Condition: normal

Marker genes (2):
- LGR6 (leucine rich repeat containing G protein-coupled receptor 6): experiment (PMID 32775619)
- PROCR (protein C receptor): review (PMID 35320720)

Cell Ontology: CL:0000034
Papers: LGR6 Promotes Tumor Proliferation and Metastasis through Wnt/β-Catenin Signaling in Triple-Negative Breast Cancer. Molecular therapy oncolytics 2020 (PMID 32775619) | Procr functions as a signaling receptor and is essential for the maintenance and self-renewal of mammary stem cells. Cell reports 2022 (PMID 35320720)
